MADCAM1
Homo sapiens, Harmonizome dataset Pathway Commons Protein-Protein Interactions

mucosal vascular addressin cell adhesion molecule 1. The protein encoded by this gene is an endothelial cell adhesion molecule that interacts preferentially with the leukocyte beta7 integrin LPAM-1 (alpha4beta7), L-selectin, and VLA-4 (alpha4beta1) on myeloid cells to direct leukocytes into mucosal and inflamed tissues. It is a member of the immunoglobulin family and is similar to ICAM1 and VCAM1. At least seven alternatively spliced transcripts encoding different protein isoforms have been found for this gene, but the full-length nature of some variants has not been determined. [provided by RefSeq, Jul 2008] (NCBI Entrez Gene Database, 8174)

Link: http://www.ncbi.nlm.nih.gov/gene/8174
Set type: interacting protein
Association: protein-protein associations from low-throughput or high-throughput protein-protein interaction data
Measurement: association by data aggregation

Genes (7):
- ITGB7 (integrin subunit beta 7)
- RHOC (ras homolog family member C)
- HNF4A (hepatocyte nuclear factor 4 alpha)
- RHOB (ras homolog family member B)
- ITGA4 (integrin subunit alpha 4)
- CD44 (CD44 molecule (IN blood group))
- RHOA (ras homolog family member A)
